# negative regulation of type II interferon production

Organism: Xenopus tropicalis
Source: Gene Ontology annotations
Aspect: biological process
Evidence codes: IBA biological aspect of ancestor

Any process that stops, prevents, or reduces the frequency, rate, or extent of interferon-gamma production. Interferon-gamma is also known as type II interferon.

Genes annotated directly: involved in, IBA (4):
LOC105945375, lgals9b, lgals9c, lgals9

Identifier: GO:0032689
Synonyms: down regulation of interferon-gamma production; down-regulation of interferon-gamma production; downregulation of interferon-gamma production; negative regulation of interferon-gamma production
Parent terms: is a negative regulation of cytokine production; is a regulation of type II interferon production
Regulates: negatively regulates type II interferon production
